Organism: Homo sapiens
Source: Enrichr library Elsevier Pathway Collection
Set type: genes taking part in a curated pathway
Resource: http://www.transgene.ru/disease-pathways/

Genes (26):
- ALOX5 (arachidonate 5-lipoxygenase)
- REN (renin)
- ACE (angiotensin I converting enzyme)
- VAV1 (vav guanine nucleotide exchange factor 1)
- SOD1 (superoxide dismutase 1)
- PTPN11 (protein tyrosine phosphatase non-receptor type 11)
- RHOA (ras homolog family member A)
- RASGRF1 (Ras protein specific guanine nucleotide releasing factor 1)
- SMPD1 (sphingomyelin phosphodiesterase 1)
- PPP1R14A (protein phosphatase 1 regulatory inhibitor subunit 14A)
- AGTR1 (angiotensin II receptor type 1)
- MYH10 (myosin heavy chain 10)
- NOS3 (nitric oxide synthase 3)
- AGT (angiotensinogen)
- ARHGEF11 (Rho guanine nucleotide exchange factor 11)
- MYLK (myosin light chain kinase)
- PTK2B (protein tyrosine kinase 2 beta)
- RASGRP1 (RAS guanyl releasing protein 1)
- PTGS1 (prostaglandin-endoperoxide synthase 1)
- RAC1 (Rac family small GTPase 1)
- MYL9 (myosin light chain 9)
- ROCK1 (Rho associated coiled-coil containing protein kinase 1)
- PTGS2 (prostaglandin-endoperoxide synthase 2)
- ALOX15 (arachidonate 15-lipoxygenase)
- MYH9 (myosin heavy chain 9)
- GNAQ (G protein subunit alpha q)

Gene list: ROS and RNS in Vasoconstriction and Vasodilation Regulation
